Synaptic term: G-protein coupled neurotransmitter receptor activity involved in regulation of postsynaptic cytosolic calcium levels
Species: Homo sapiens
Database: SynGO
GO term: GO:0098872

Annotated genes (1):
- GRM1 (glutamate metabotropic receptor 1): PMID 11487615 (intacttissue, patchclamp, optical, antagonist)
